canalicular bile acid transmembrane transporter activity
Canis lupus familiaris, Gene Ontology annotations

The directed movement of bile acid and bile salts out of a hepatocyte and into the bile canaliculus by means of an agent such as a transporter or pore. Bile canaliculi are the thin tubes formed by hepatocyte membranes. Bile acids are any of a group of steroid carboxylic acids occurring in bile, where they are present as the sodium salts of their amides with glycine or taurine.

Identifier: GO:0015126
Parent terms: is a bile acid transmembrane transporter activity
Aspect: molecular function
Evidence codes: IBA biological aspect of ancestor; IEA electronic annotation; ISS sequence or structural similarity

Genes annotated directly (1):
- ABCB11 (ATP binding cassette subfamily B member 11): enables, ISS; IBA; IEA
